# cytochrome metabolic process

Organism: Homo sapiens
Source: Gene Ontology annotations
Aspect: biological process
Evidence codes: TAS traceable author statement

The chemical reactions and pathways involving a cytochrome.

Genes annotated directly: involved in, TAS (5):
- CYP4F11 (cytochrome P450 family 4 subfamily F member 11)
- CYP3A43 (cytochrome P450 family 3 subfamily A member 43)
- CYP2W1 (cytochrome P450 family 2 subfamily W member 1)
- CYP2S1 (cytochrome P450 family 2 subfamily S member 1)
- CYP2U1 (cytochrome P450 family 2 subfamily U member 1)

Further genes annotated to more specific terms (2):
- HCCS (holocytochrome c synthase)
- AMBP (alpha-1-microglobulin/bikunin precursor)

Identifier: GO:1903604
Synonyms: cytochrome metabolism
Parent terms: is a protein metabolic process
Child terms with annotated genes: cytochrome biosynthetic process (1); cytochrome c metabolic process (2)
